# KEGG_MEDICUS_REFERENCE_ICAM2_INTERACTIONS

Organism: Homo sapiens
Source: MSigDB 2026.2.Hs, KEGG MEDICUS pathways

Pathway Definition from KEGG: (LFA1,MAC1,CD209) == ICAM2 -> (ERM+ACTN+(ACTB,ACTG1)). ICAM2 interactions. Pathway ID: N01965. Pathway type: Reference. Pathway class: nt06546 IgSF CAM signaling.

Members (12):
- ACTB (actin beta)
- ACTG1 (actin gamma 1)
- ACTN1 (actinin alpha 1)
- ACTN4 (actinin alpha 4)
- CD209 (CD209 molecule)
- EZR (ezrin)
- ICAM2 (intercellular adhesion molecule 2)
- ITGAL (integrin subunit alpha L)
- ITGAM (integrin subunit alpha M)
- ITGB2 (integrin subunit beta 2)
- MSN (moesin)
- RDX (radixin)

Exact source: N01965
